# X-linked panhypopituitarism

Organism: Rattus norvegicus
Source: Alliance of Genome Resources disease annotations
Evidence codes: IEA electronic annotation

A combined pituitary hormone deficiency that has material basis in duplications in the SOX3 gene on chromosome Xq27.1.

Associated genes (2):
- Sox3 (SRY-box transcription factor 3): implicated via orthology, IEA based on SOX3 (Hsa)
- Sox1 (SRY-box transcription factor 1): implicated via orthology, IEA based on SoxN (Dme)

Identifier: DOID:0111779
Synonyms: PHPX; pituitary dwarfism IV
Parent terms: is a X-linked monogenic disease; is a combined pituitary hormone deficiency
